GO term: UDP phosphatase activity
Species: Candida parapsilosis CDC317
Database: Gene Ontology annotations
Description: Catalysis of the reaction: UDP + H2O = UMP + phosphate.
Identifier: GO:0045134
Synonyms: UDP phosphohydrolase activity; uridine-diphosphatase activity
Parent terms: is a nucleoside diphosphate phosphatase activity
Aspect: molecular function
Evidence codes: IEA electronic annotation

Genes annotated directly (1):
- CPAR2_401910 (apyrase): enables, IEA
